microRNA set: NGLY1
Species: Homo sapiens
Database: miEAA, NPInter precursor

microRNAs (2):
hsa-mir-411, hsa-mir-6838
